Gene list: phospholipid transporter activity
Species: Homo sapiens
Database: Harmonizome dataset GO Molecular Function Annotations 2015
Description: Enables the directed movement of phospholipids into, out of or within a cell, or between cells. Phospholipids are a class of lipids containing phosphoric acid as a mono- or diester. (Gene Ontology, GO_0005548)
Link: http://amigo.geneontology.org/amigo/term/GO:0005548
Set type: molecular function

Genes (43):
PLSCR2, ATP9B, ATP8A1, ATP8B4, ANO3, APOA1, ANO7, ABCG1, PRELID2, MFSD2A, ATP10D, ANO4, ABCA1, ATP9A, ATP8B3, PITPNM1, ATP10B, ATP11B, CETP, ATP8B2, ABCA7, ABCA4, ATP8A2, ATP8B1, CPTP,
PRELID3A, ATP10A, ATP11C, PITPNM3, ABCA12, ANO9, PITPNA, ABCA13, TRIAP1, ATP11A, ANO6, PLSCR4, PLSCR3, PLSCR1, PITPNC1, PRELID1, PCTP, PRELID3B
